Organism: Mus musculus
Source: miEAA, GO Annotations indirect mature

microRNAs (26):
- mmu-miR-883a-3p
- mmu-miR-668-3p
- mmu-miR-883a-5p
- mmu-miR-2136
- mmu-miR-883b-3p
- mmu-miR-448-3p
- mmu-miR-3473c
- mmu-miR-9-5p
- mmu-let-7b-5p
- mmu-miR-3057-3p
- mmu-miR-153-3p
- mmu-miR-340-5p
- mmu-miR-188-3p
- mmu-miR-541-5p
- mmu-miR-455-3p
- mmu-miR-136-5p
- mmu-miR-335-3p
- mmu-miR-5113
- mmu-miR-758-3p
- mmu-miR-871-5p
- mmu-miR-450b-5p
- mmu-miR-666-3p
- mmu-miR-129-5p
- mmu-miR-425-5p
- mmu-miR-1970
- mmu-miR-297a-5p

microRNA set: ERAD pathway (GO:0036503)
